Organism: Homo sapiens
Source: miEAA, miRWalk GO mature

microRNAs (222):
hsa-miR-15b-5p, hsa-miR-221-3p, hsa-miR-494-3p, hsa-miR-769-3p, hsa-miR-17-5p, hsa-miR-18b-5p, hsa-miR-140-3p, hsa-miR-99b-5p, hsa-miR-663a, hsa-miR-449b-5p, hsa-miR-151a-5p, hsa-miR-29b-3p, hsa-miR-421, hsa-miR-30a-5p, hsa-miR-29a-3p, hsa-miR-183-5p, hsa-miR-1914-3p, hsa-miR-1287-5p, hsa-miR-562, hsa-miR-129-1-3p, hsa-miR-124-3p, hsa-miR-337-3p, hsa-miR-191-5p, hsa-miR-133a-3p, hsa-miR-10a-5p,
hsa-miR-3929, hsa-miR-34a-5p, hsa-miR-615-3p, hsa-miR-20a-5p, hsa-miR-1-3p, hsa-miR-99a-5p, hsa-miR-106b-5p, hsa-miR-151a-3p, hsa-miR-31-3p, hsa-miR-330-5p, hsa-miR-152-3p, hsa-miR-503-5p, hsa-miR-194-5p, hsa-miR-96-5p, hsa-miR-17-3p, hsa-miR-21-5p, hsa-miR-320c, hsa-miR-331-3p, hsa-miR-760, hsa-miR-214-3p, hsa-miR-199a-5p, hsa-let-7a-5p, hsa-miR-26b-5p, hsa-miR-7-5p, hsa-miR-98-5p,
hsa-miR-185-5p, hsa-miR-16-5p, hsa-miR-23b-3p, hsa-miR-103a-3p, hsa-miR-146b-5p, hsa-miR-342-3p, hsa-miR-1303, hsa-miR-195-5p, hsa-miR-181d-5p, hsa-miR-25-3p, hsa-miR-193b-3p, hsa-miR-320b, hsa-miR-877-3p, hsa-miR-224-5p, hsa-miR-296-5p, hsa-miR-190a-5p, hsa-miR-335-5p, hsa-miR-32-5p, hsa-miR-125a-5p, hsa-miR-106b-3p, hsa-miR-31-5p, hsa-miR-375-3p, hsa-miR-155-5p, hsa-miR-141-3p, hsa-miR-19a-3p,
hsa-let-7g-5p, hsa-miR-107, hsa-miR-374b-5p, hsa-miR-769-5p, hsa-miR-328-3p, hsa-miR-196b-5p, hsa-miR-26a-5p, hsa-miR-101-3p, hsa-miR-23a-5p, hsa-miR-302b-3p, hsa-miR-186-5p, hsa-miR-590-3p, hsa-miR-181c-5p, hsa-miR-433-3p, hsa-miR-484, hsa-miR-200c-3p, hsa-miR-197-3p, hsa-miR-1226-3p, hsa-miR-532-3p, hsa-miR-182-5p, hsa-miR-429, hsa-let-7e-5p, hsa-miR-449a, hsa-miR-204-5p, hsa-miR-27b-3p,
hsa-miR-423-3p, hsa-miR-424-5p, hsa-miR-196a-5p, hsa-miR-302c-3p, hsa-miR-504-5p, hsa-miR-20b-5p, hsa-miR-153-3p, hsa-miR-373-3p, hsa-miR-181b-5p, hsa-miR-1229-3p, hsa-miR-425-5p, hsa-let-7d-5p, hsa-miR-192-5p, hsa-miR-24-3p, hsa-miR-30b-5p, hsa-mir-106b, hsa-miR-149-3p, hsa-miR-1301-3p, hsa-miR-23a-3p, hsa-miR-34b-5p, hsa-miR-130b-5p, hsa-miR-210-3p, hsa-miR-217-5p, hsa-miR-27a-3p, hsa-miR-92a-3p,
hsa-miR-28-5p, hsa-miR-18a-5p, hsa-miR-340-5p, hsa-miR-378a-3p, hsa-miR-302a-3p, hsa-miR-1296-5p, hsa-miR-744-5p, hsa-miR-30d-5p, hsa-miR-132-3p, hsa-miR-219a-5p, hsa-miR-376a-3p, hsa-miR-149-5p, hsa-miR-451a, hsa-miR-126-3p, hsa-miR-30e-5p, hsa-miR-148a-3p, hsa-mir-106a, hsa-miR-223-3p, hsa-miR-1307-3p, hsa-miR-143-3p, hsa-miR-365a-3p, hsa-miR-216a-5p, hsa-miR-33b-5p, hsa-miR-205-5p, hsa-let-7b-5p,
hsa-miR-148b-3p, hsa-miR-519d-3p, hsa-miR-100-5p, hsa-miR-30c-5p, hsa-miR-4326, hsa-miR-92b-3p, hsa-miR-622, hsa-miR-423-5p, hsa-miR-519c-3p, hsa-miR-378a-5p, hsa-let-7c-5p, hsa-miR-33a-5p, hsa-miR-489-3p, hsa-miR-548b-3p, hsa-miR-330-3p, hsa-miR-199a-3p, hsa-miR-128-3p, hsa-mir-31, hsa-miR-483-5p, hsa-miR-1260b, hsa-miR-19b-3p, hsa-miR-671-5p, hsa-miR-1225-3p, hsa-miR-215-5p, hsa-miR-138-5p,
hsa-miR-505-3p, hsa-miR-200a-3p, hsa-miR-935, hsa-miR-222-3p, hsa-miR-125b-5p, hsa-miR-93-5p, hsa-miR-605-5p, hsa-miR-15a-5p, hsa-miR-652-3p, hsa-miR-30e-3p, hsa-miR-18a-3p, hsa-miR-218-5p, hsa-miR-296-3p, hsa-miR-146a-5p, hsa-miR-203a-3p, hsa-miR-324-3p, hsa-miR-148b-5p, hsa-miR-181a-5p, hsa-miR-454-3p, hsa-miR-145-5p, hsa-miR-320a-3p, hsa-miR-877-5p, hsa-miR-505-5p, hsa-miR-361-5p, hsa-let-7g-3p,
hsa-miR-144-3p, hsa-miR-24-2-5p, hsa-miR-142-3p, hsa-miR-30a-3p, hsa-miR-92a-1-5p, hsa-miR-497-5p, hsa-miR-10b-5p, hsa-miR-766-3p, hsa-miR-9-5p, hsa-miR-339-5p, hsa-miR-519a-3p, hsa-miR-29c-3p, hsa-miR-324-5p, hsa-miR-99a-3p, hsa-miR-302d-3p, hsa-miR-122-5p, hsa-miR-499a-5p, hsa-miR-130b-3p, hsa-miR-22-3p, hsa-miR-744-3p, hsa-miR-200b-3p, hsa-miR-93-3p

microRNA set: GO0048011 nerve growth factor receptor signaling pathway
